Disease: Radial deviation of the 2nd finger
Species: Homo sapiens
Database: DisGeNET, all sources
UMLS: C1844709
Class: Finding

Score 0.1 to 0.3 (7):
BMP2, BMPR1B, FLNA, IHH, TRPS1, GDF5, TGDS
